Set: cellular response to superoxide
Species: Homo sapiens
Database: Harmonizome dataset GO Biological Process Annotations 2023
Description: Any process that results in a change in state or activity of a cell (in terms of movement, secretion, enzyme production, gene expression, etc.) as a result of a superoxide stimulus. Superoxide is the anion, oxygen-, formed by addition of one electron to dioxygen (O2) or any compound containing the superoxide anion. (Gene Ontology, GO_0071451)
Link: http://amigo.geneontology.org/amigo/term/GO_0071451
Set type: biological process
Association: gene-biological process associations from curated gene annotations
Measurement: association by literature curation

Genes (12):
- ADPRS (ADP-ribosylserine hydrolase)
- NQO1 (NAD(P)H quinone dehydrogenase 1)
- MT3 (metallothionein 3)
- SOD3 (superoxide dismutase 3)
- SOD2 (superoxide dismutase 2)
- SOD1 (superoxide dismutase 1)
- ATP7A (ATPase copper transporting alpha)
- APOA4 (apolipoprotein A4)
- PRDX2 (peroxiredoxin 2)
- NOS3 (nitric oxide synthase 3)
- PRDX1 (peroxiredoxin 1)
- CCS (copper chaperone for superoxide dismutase)
